GO term: fructose 6-phosphate metabolic process
Species: Candida dubliniensis CD36
Database: Gene Ontology annotations
Description: The chemical reactions and pathways involving fructose 6-phosphate, also known as F6P. The D-enantiomer is an important intermediate in glycolysis, gluconeogenesis, and fructose metabolism.
Identifier: GO:0006002
Synonyms: fructose 6-phosphate metabolism
Parent terms: is a organophosphate metabolic process; is a carbohydrate derivative metabolic process
Aspect: biological process
Evidence codes: IEA electronic annotation

Genes annotated directly (2):
- PFK2 (6-phosphofructokinase subunit beta): acts upstream of or within, IEA
- PFK1 (6-phosphofructokinase subunit alpha): acts upstream of or within, IEA
